# aorta smooth muscle tissue morphogenesis

Organism: Bos taurus
Source: Gene Ontology annotations
Aspect: biological process
Evidence codes: IEA electronic annotation

The process in which the structure of the smooth muscle tissue surrounding the aorta is generated and organized. An aorta is an artery that carries blood from the heart to other parts of the body.

Genes annotated directly (3):
- EFEMP2 (EGF containing fibulin extracellular matrix protein 2): involved in, IEA
- MYLK (myosin light chain kinase): involved in, IEA
- PROX1 (prospero homeobox 1): involved in, IEA

Identifier: GO:0060414
Parent terms: is a muscle tissue morphogenesis; part of aorta morphogenesis; part of smooth muscle tissue development
